Compound: (R)-DOI
Species: Homo sapiens
Database: Probes & Drugs

Targets (15):
- HTR3A (5-hydroxytryptamine receptor 3A): biochemical pActivity 7.63
- HTR5BP (5-hydroxytryptamine receptor 5B, pseudogene): biochemical pActivity 7.63
- HTR6 (5-hydroxytryptamine receptor 6): biochemical pActivity 7.63
- HTR1A (5-hydroxytryptamine receptor 1A): biochemical pActivity 5.64
- HTR5A (5-hydroxytryptamine receptor 5A): biochemical pActivity 7.63
- HTR2C (5-hydroxytryptamine receptor 2C): agonist; biochemical pActivity 8.4; cellular pActivity 8.4
- HTR1F (5-hydroxytryptamine receptor 1F): biochemical pActivity 5.64
- HTR7 (5-hydroxytryptamine receptor 7): biochemical pActivity 7.63
- HTR2B (5-hydroxytryptamine receptor 2B): agonist; biochemical pActivity 7.4; cellular pActivity 8.2
- HTR1D (5-hydroxytryptamine receptor 1D): biochemical pActivity 5.64
- HTR2A (5-hydroxytryptamine receptor 2A): biochemical pActivity 8.0
- PMP22 (peripheral myelin protein 22): biochemical pActivity 4.07
- HTR4 (5-hydroxytryptamine receptor 4): biochemical pActivity 7.63
- HTR3B (5-hydroxytryptamine receptor 3B): biochemical pActivity 7.63
- HTR1B (5-hydroxytryptamine receptor 1B): biochemical pActivity 5.64
